Factor: Rbbp5 (retinoblastoma binding protein 5, histone lysine methyltransferase complex subunit)
Organism: Mus musculus
Source: ChIP-Atlas target genes
Method: ChIP-seq peaks within 1 kb of the transcription start site, averaged over public experiments; at most 1,000 genes are listed

Genes ranked by mean peak score (1000):
Camkk2, Xrn1, Nmi, Hccs, Gm15246, Parp12, Asmt, Exoc2, Fbxo7, Psmd3, Ckap5, Hmgxb4, Cmtr1, Srek1ip1, Cwc27, Tcea1, Magohb, Naa25, Erap1, Ctso, Rbck1, Ttc33, Bod1, Terf1, Tap2,
Armc8, Rexo1, Pet117, Kat14, Mapkapk5, Nub1, Stat1, Ap1g1, Med16, Cpsf1, Dpp9, Ankfy1, Selenot, Ambra1, Ctnna3, Ogfr, Mrps15, Copb1, Cdk7, Phrf1, Gbe1, Tbk1, Mmadhc, Otulin, Rcc1l,
Pcbp2, Scarb2, Zbtb17, Cd274, Zmpste24, Tmbim4, Dpp8, Sspn, Ube2j2, Ep400, Casp7, Caap1, Ttc14, Gne, Nudt5, Cdc123, Pex14, Szrd1, Pcgf5, Nacc1, Rab11fip2, Lsm6, Slu7, Ranbp2, Zkscan6,
Tsen15, Rapgef6, Sepsecs, Zc3hav1, Ino80, Supt20, Zdhhc21, Mkln1, Zfp335, Nubpl, Akap10, Mov10, Secisbp2l, Fam204a, Ndufs1, Eef1b2, Zkscan8, Dnajc11, Arih2, Garre1, Cfap418, Elk4, Api5, Dcp1b, Upf1,
Traf6, Tmem248, Zcrb1, Pphln1, Hps5, Gtf2h1, Pard3b, Ccz1, Pyroxd1, Dpy19l4, Tmem229b, Trrap, Ufl1, Resf1, Armh3, Snrpf, Wdr48, Nbn, Mrps30, Hjurp, A730008H23Rik, Smu1, Vps13d, Taco1, Rbm43,
Frs2, Pmpcb, Pts, Wiz, Mto1, Gtf2a2, Clcc1, Tmem63a, Eif4h, Trim41, Atg12, Ap3s1, Elavl1, Afg2a, Nudt6, Wsb2, Csgalnact2, Tmem106b, Nploc4, Zfp148, Dis3l2, Rbm17, Mtbp, Mrpl13, Sf3b1,
Gpam, Slc35a3, Map2k5, Rtcb, Brd7, Rad54l2, Rb1cc1, Fam133b, Ythdc2, Eif3m, Poc1b, Kctd3, Galnt4, Zc3h15, Tdrd7, Nup205, Tmed7, Eif1a, Sem1, Nup54, Proser1, Nhlrc3, Haus1, Atp5f1a, Arcn1,
Snrpb2, Smndc1, Cstf1, Aurka, Ndufb1, Cpsf2, Tmbim6, Naa20, Actl6a, Zfp943, Zfp942, Smarce1, Vps13b, Setd2, Eea1, Rsrc1, Thoc1, Lta4h, Atxn7, Zfp212, Trdmt1, Lypla1, Hps3, Zfp455, Hpf1,
Setd1a, Psma3, Snrpe, Tcte3, Dynlt2a2, Ermardl1, Dynlt2a3, Supv3l1, Nipa2, Ythdf3, Usp10, Rptor, Katna1, Cops8, Ska3, Mrpl57, Aggf1, Aff1, Zc3h7b, Tmem68, Tgs1, Csnk2a2, Smg7, Cnot2, Pom121,
Pggt1b, Dcun1d5, Lamtor5, Dctn4, Snrpa1, Actr5, Nfatc3, Dimt1, Mrpl20, Hcfc2, Slf1, 2210408I21Rik, Pnpla8, Atxn7l3b, Tmem39b, Tspan4, Polr2l, Qrich1, Bloc1s4, Zfp638, Agfg1, Tsn, Mrpl44, Map2k4, Palb2,
Dctn5, Ramac, Ap1m1, Wdhd1, Socs4, Kmt2a, Mios, Pih1d2, Nkapd1, Prkar1a, Pibf1, Dis3, Ssu72, Tyw5, Rabl6, Maip1, Vdac2, Pxk, Hectd1, Rbm6, Tent4a, Mtx2, Srd5a1, Nsun2, Secisbp2,
Osbpl8, Naxd, Usp18, Wdr37, Nsmce4a, Scn8a, 9130401M01Rik, Eif2ak3, Btaf1, Rbm39, Mtpap, 5730455P16Rik, Parp9, Dtx3l, Srp19, Wdr41, Ubqln1, Polr1f, Faf1, Dnaja2, Rbbp5, Irgm1, Tut7, Brca2, Eif3e,
Pex2, Pus10, Csf1, Mettl25, Ccdc59, Cnpy3, Sacm1l, Rc3h2, Med30, Dhx16, Ncbp3, Wdr12, Carf, Zdhhc6, Vti1a, Ssb, Psmg2, Cep76, Acbd3, Sltm, Dus2, Ddx28, Xtbd1, Stam2, Dido1,
Mterf1a, Slc30a9, Mff, Slc30a5, Mettl25b, Isg20l2, Zfp458, Egr1, Cflar, Snw1, Rps27l, Ccny, Prkacb, Commd2, Zmym4, Zfp119a, Get4, Lrrc57, Haus2, Trappc8, Slc25a32, Rpf1, Dhx15, Dcaf13, Pdcd2l,
Nudt19, Siah1b, Cenpv, Atg16l1, Il15ra, Agps, Mtmr3, Yrdc, 1110065P20Rik, Ube2v2, Arglu1, Rbsn, Dlst, Vps37a, Cnot7, Chmp6, Apobec1, Socs1, Oser1, Ankrd40, Zc3h14, Tnks, Wdr11, Chd8, Rps23,
Dazap2, Ndufa10, Casc3, Zcchc7, Tyw3, Rcbtb1, Gas2, Fancf, Cryz, Ywhab, Thrap3, Snrpd1, Tmem167b, Cdc23, Atrn, Dnajc19, Dcp1a, Rfc1, Pikfyve, Idh1, Tbcd, Oaz1, Cux2, Rpn2, Mroh8,
Ikbkb, Gpr63, Zdhhc17, Ebag9, Usp30, Dync1i2, Ythdf2, Trmt10c, Brip1, Eif4g2, Rps29, H3c6, Ddx1, Zfat, Rbm22, Tmed2, Fbxw8, Rbm25, Eri1, Zfp944, Zfp758, Mzt1, Bora, Puf60, Nek9,
Ndufv2, Rab23, Smim14, Ube2z, Cmpk2, Pdcd6ip, Clk3, Klc1, Usp14, Phf20l1, Lrrc47, Mpzl1, Epha5, Zcchc8, Atp6v1h, Ndfip2, Zfp740, Yae1d1, Tnrc6a, Rbm26, Tent2, Aven, Rnaseh2b, Zbtb38, Heatr6,
Zfp959, Chd1, Zdhhc3, Tent5d, Exosc7, Chmp1b2, Ndufab1, Capza2, Map2k2, Nucleolin, Guf1, Eya1, Twf1, C1qbp, Dus4l, Cog5, Dmxl1, Kpna6, Dis3l, Commd1, Coq3, Anapc10, Abce1, Tmem245, Drg1,
Ap3b1, Taf7, Sppl2a, Ppig, Gtf2b, Dnajb12, Klhl9, Fdx1, Nus1, D3Ertd751e, Plekha3, Mon2, Brf1, Uhmk1, Btbd8, Rbm12b1, Wdr45b, Slc35b1, Prpf4b, Snx9, Cfl2, Rab11a, Ythdf1, Wdr36, Rnf146,
Ddx60, Cep78, Sart1, Hspa4, Ppp6c, Nmd3, Vps37c, Kdm4b, BC004004, Atp5po, Efr3a, Naa16, Capn7, Dennd1b, Arih1, Birc2, Qrsl1, Papola, Nufip1, Gpalpp1, Eif1ad, Banf1, Xpo4, Nfyc, Senp2,
Lrp12, Nvl, Katnbl1, Bpnt2, Ppp4r3a, Cul2, Seh1l, Sass6, Efcab14, Klhl12, Kdm1a, Ipo11, Exoc6, Armc1, 4930453N24Rik, Rala, Krit1, Ankib1, Ylpm1, Srsf5, Klhl8, Iqch, Aagab, Rnpc3, Slc25a46,
Urgcp, Atr, 1700065D16Rik, Nfix, Kbtbd2, Pcnp, Sec62, Cyc1, Adrm1, Dbr1, Mllt10, Ankle2, Gabpa, Atp5pf, Senp5, Atxn7l2, Spcs3, Ppa2, Dop1a, Bnip2, Actb, Atg4c, Dr1, Abhd10, Zcwpw2,
Lig4, Azi2, Abhd13, Tex10, Lin7c, Ralgapa1, Cul3, Fnbp4, Sucla2, Snx4, Mfn2, Jak1, Plekhm3, Eif4e2, Fubp3, Atg7, Ppp1r37, Zbtb43, B230219D22Rik, Taf9, Rad17, Ak6, Zfp445, Nt5m, Hipk1,
Ddx18, Scyl1, Exosc6, Unkl, Trip11, Ociad1, Nup153, Slc25a53, Ezr, Rpl22, Pex7, Kif5b, Tlk2, Ube2j1, Nr1h2, Map4k5, Kmt2d, Atl1, Msantd2, Igtp, Rnf31, Psme2, Fbxw2, Adck2, Tagap1,
Morc2a, Cul5, Golga5, Rnf111, Dffb, Cep104, Prpf39, Samtor, Dnajc1, Cog3, Yeats2, Wdr70, Zfp746, Rbm33, Eef1akmt2, Nup42, Nol7, Zfp668, Sel1l, Mdm4, Tnpo3, Nsfl1c, Zfp105, Pfdn5, Mtg1,
Slc72a1, Brpf1, Zranb2, Cyth2, Cul1, Rpl9, Rnf8, Lias, Exosc10, Eif4b, Snapin, Marchf7, Lrrc59, Cdk11b, Saal1, Cwc22, Rbm12b2, Zbtb41, Adprs, Sephs1, Mrpl42, Zfp869, Wbp11, Psmb7, BC049715,
Ube2l3, Map3k4, Habp4, Zfp384, Vps51, Hace1, Dtwd2, Prmt3, Rnf213, Gabpb1, Ssbp1, Nedd1, Gtf2f2, Tnpo1, Mrpl3, Ttc5, Sart3, Iscu, Rab12, Ybey, Mcm3ap, Hnrnpa3, Slc39a7, Rxrb, Mms22l,
Ythdc1, Pkn2, Alg9, Rc3h1, Vps4a, Cox5a, Zfp786, Wwp1, Ptdss1, Mterf3, Derl1, Supt16, Ints15, Ermardl2, Zbtb44, Uimc1, Ddx46, Coa8, Bag5, Hint1, Usp15, Shq1, Pex3, Dusp12, Clns1a,
Adat2, Crcp, Snx13, Pdss1, Dgkd, Ccng2, Yipf4, Srsf11, Zfp398, Tax1bp1, Tfdp2, Vta1, Mterf1b, Zfp433, Ncbp2, Gm32687, Ncbp2as2, Mrs2, Rpe, Mrpl30, Mitd1, Eci1, Rnf6, Gapvd1, Nck1,
Hdac2, Gmeb2, Ints8, Ubr3, Dennd6a, Kdm3b, Pigq, Jrk, Usp16, Srp72, Brap, Acad10, Mapk8, Ergic2, Sfi1, Gosr2, Plekhf2, Elac1, Bach1, Taf3, Elp1, Abitram, Actg1, Rsbn1l, Pcnt,
Gorasp2, Dcakd, Zfp644, Champ1, Tstd2, Ncbp1, Mcrs1, Atad5, Psip1, Mthfd2l, Atad2b, Slc35a1, Mapk1, Mettl9, Fzd3, Tigd2, Ptpn4, Mia2, Morc3, Ice1, Ahctf1, Mrpl12, Vps36, Csad, Scaf11,
Prdm15, Pgap2, Nup98, Trpc4ap, Rpl34-ps1, Rpl34, Rgl2, Ilkap, Wbp4, Stam, Slc25a36, Elf1, Tcta, Rhoa, Nbas, Nap1l4, Mtx3, Znrf1, Spata17, Hfe, Gpatch2, Sphk2, Rpl18, Fam20b, Smad5,
Cdkn2a, Ehmt1, Eef1a1, Zkscan3, Smim10l1, Serinc1, Nudc, Ankrd52, Pak2, Usp31, Srrm1, Avl9, Smarca5, Tomm70a, Psmd7, Psmb4, Nhlrc2, Dclre1a, Osbpl9, Epm2a, Ino80d, Arpp19, Mtres1, Coq5, Sec31a,
Atp9b, Aftph, Tnks2, Rnf26, Rbm45, Tmem18, Rps8, Nudcd3, Vamp4, Fam227b, Dtwd1, Wdr33, Ero1a, Abcd3, Cep43, Snx5, Ncoa3, Mrpl39, Mgme1, Triap1, Gatc, Rps20, Nelfa, Hipk2, Fndc3a,
Srsf4, Abraxas2, Lin9, Crlf3, Smurf2, Xpo6, Trp53rkb, Rbm27, Mier1, Riox1, Tasor2, Slc61a1, Tada2a, Stk38l, Phax, Aldh7a1, Cnih1, Eif5, Chrac1, Lrch3, Auh, Stk17b, Pum2, Psmg4, Zfp24,
Mbtps1, Gid8, Zfand6, Mrpl40, Hira, Anapc11, Alyref, Scap, Arb2a, G3bp1, Cab39, Qsox2, Tbck, Fbxl5, Asb8, Aimp1, Ppp2r5a, Kpna1, Galnt11, Dock7, Carnmt1, Urb2, Ube3c, Taf5l, Psma1,
Gars1, Fam76b, Cep57, Znhit2, Tm9sf1, Prkar2a, Eya3, Pgs1, Ccnl1, Lyset, Moap1, Marchf8, Wdr4, Srfbp1, Rasal2, Dnajc25, Tti1, Socs6, Rprd1b, Ppargc1a, Ksr1, Ankrd46, Skp1, Birc6, Zfp62,
Iws1, Ercc6l2, Zfp580, Washc4, Tbc1d14, Khsrp, Ubox5, Pccb, Hdhd2, Fastkd5, Tmem17, Ifih1, Smarca4, Noct, Mief1, Camsap2, Ptpdc1, Rfxap, Ostm1, Kansl3, Fam3c, Phkb, Itfg1, Zfp397, Uqcrfs1,
Plaa, Itsn2, Eif2b5, Dlg1, Etnk1, Psmc2, Nudt15, Map3k7, Dhx40, Ptar1, Zfp282, Vamp3, Lyrm4, Kras, Fars2, Lancl1, Rragc, Rpl5, Ppp6r3, Kpna4, Itgav, Dnajc2, U2af1, Hmbs, Chuk
